Meige syndrome
Homo sapiens, Rat Genome Database disease ontology annotations

A cranio-facial dystonia that is accompanied by blepharospasm.

Identifier: DOID:3982
Synonyms: Blepharospasm Oromandibular Dyskinesia; blepharospasm-oromandibular dyskinesias; Blepharospasm Oromandibular Dystonia; Blepharospasm-Oromandibular Dystonias; Blepharospasm Oromandibular Dystonia Syndrome; Blepharospasm-Oromandibular Dystonia Syndromes
Parent terms: is a cranio-facial dystonia; is a syndrome; is a basal ganglia disease
Evidence codes: IAGP association of genotype and phenotype

Genes annotated directly (1):
- FLT4 (fms related receptor tyrosine kinase 4): IAGP from ClinVar
